Relations of Homo sapiens FZD10-AS1 in curated interaction databases, through Pathway Commons

FZD10-AS1 interacts with VIRMA (BioGRID) [PMID 29507755].